miR-503-5p (seed AGCAGCG)
Homo sapiens, TargetScanHuman 8.0

Members: hsa-miR-503-5p UAGCAGCGGGAACAGUUCUGCAG

Method: default predictions from seed matches in 3' UTRs; a lower score predicts stronger repression

Cumulative weighted context++ score -0.4 or lower (37):
AK4, AKT3, APLN, ARL2, BTF3, CACNA1I, CACUL1, CCND2, CDCA4, CYB561D1, DESI1, FOXK1, HELZ, JOSD2, KDSR, KIF1C, LSM11, MAPK8IP2, MTMR11, NEK10, PABIR1, PIP4P1, RAD9A, RNF144B, RUBCNL,
SPRED1, SYDE2, TFCP2L1, TMEM74B, TNFSF13B, USP2, WEE1, WNT3A, WNT7A, ZNF423, ZNF622, ZNF697

Score from -0.4 to -0.2 (160):
PIP4P2, MOB3B, PARD6B, KIF23, CDC25A, FGF7, AKIRIN1, OCRL, PLAGL1, ZBTB39, FP15737, CDC37L1, RSPO3, ANKRD13B, AQP11, CHAC1, PDCD4, NKD1, KIF5A, ZMAT3, TLN1, C2orf72, CD28, MAP2K1, N4BP1,
RAB35, FAM110C, C1orf21, EIF4E, NYNRIN, GPR63, SYT3, BTAF1, CDC42SE2, HNRNPA1, PTK7, GJA9, DRC5, MYLK, PNRC2, FKRP, E2F3, FGF2, SLC35G1, BTRC, IKBKB, ST8SIA3, IPPK, CXCL10, ISLR,
AC068987.1, PRDM4, SLC4A4, SLC2A14, BZW1, ZNF217, TLCD3B, WNT2B, PPM1D, SRPRA, TMEM178B, HSPE1-MOB4, CCND3, AIFM1, TSC22D2, DCAF7, SLC25A29, MIGA2, LRCH4, RECK, JARID2, PTPN4, CASR, GHR, G2E3,
SETD1B, BMPR1A, DIXDC1, NCKAP1L, PPFIA3, IPO7, PTCD1, CRK, WBP11, SPTBN2, NECTIN1, CYP26B1, EXTL3, ARPP19, HECTD1, RASGEF1B, PI4K2B, TSPYL2, PDAP1, GAREM1, CCNYL1, CBFA2T3, CLDN12, CDK5R1, ACVR2B,
BCL2, UBN2, CC2D1B, VPS37C, DNAJA2, HSPA4L, MIGA1, BTLA, ANLN, UHMK1, TLK1, TLL1, SMURF2, DYRK1B, NISCH, TMCC1, CFAP73, ESRP1, FSTL4, WNT4, SNTB2, SLC2A3, LRRC58, ANKS1A, GNAI3,
RNF41, IHH, DNAJC16, PHACTR2, CHPF, PEX13, PAPPA, RNF138, THUMPD1, SLIT2, KLHL3, ERLIN2, MIEF1, PIK3R1, CHEK1, LARP1, KIF5C, PHOX2B, PAM, RGP1, CMPK1, WIPI2, PTPN3, RAB9B, ZNF449,
FBXO21, SOCS5, MOB4, ZC3H6, RICTOR, SMAD7, SOCS6, RAF1, FOSL1, ZC3H11A

Score weaker than -0.2, or not scored (114):
GAN, ATOH1, SLC25A37, GPR174, MYO5A, GBA2, AP3D1, RP4-559A3.7, CLCN5, NFYA, NLRP1, SLC52A3, MMAB, MIDN, ZNF74, RPS6KA6, SRSF10, NUTF2, LHX4, NFE2L1, CD2AP, PIK3C2A, PTGFR, SESTD1, XPO4,
FANCA, EPB41L4B, FSTL1, STEAP3, CTDSPL, CDCA2, STOX2, TPRG1, SLC20A2, EED, PTGR3, SCAI, EPOR, FOSL2, ARHGAP20, OTUD4, PGM2L1, ZHX3, KCNK10, IPO9, CNNM2, ZER1, STRN, PAX2, PDZD8,
ISM2, ADGRL1, ZNF629, SKI, ZNRF2, YOD1, BSN, FHDC1, TMC7, PPP3CB, BCL9L, CCAR2, CDH4, BTBD19, POM121, AGO3, PRR11, BPTF, USP31, NBEAL1, NMNAT2, PCDHB16, TENT2, PSKH1, NUP50,
SENP5, SETD6, HIPK2, CAST, ASB6, SMURF1, TRAK1, PAFAH1B2, G3BP1, MARCHF9, TRABD2B, RIMKLB, CBX2, HECTD4, DNAAF9, B3GALT1, EIF4G1, ACHE, WDR55, NUFIP2, GLCE, CBX5, ATP5MF-PTCD1, NOL4L, SRCAP,
NAV1, STYX, TNPO1, UNC13A, LPP, CCDC6, YTHDC1, ZDHHC18, LONRF3, MINDY2, DIAPH2, SLC6A11, PPP1R11, FCHSD2
